interneuron migration (GO:1904936)
Caenorhabditis elegans, WormEnrichr library Coexpression Predicted GO Biological Process 2018

Set type: genes predicted for the term from their co-expression with genes already linked to it

Genes (200):
aat-3 afd-1 ajm-1 alg-1 alg-2 apa-2 apl-1 aqp-2 asd-2 ast-1 atf-2 atgp-1 B0198.3 bug-1 C17H11.6 C56G2.4 cbp-1 ccep-290 cdc-25.2 cdh-3 cdh-4 ced-11 ceh-20 ceh-22 ceh-27
ceh-34 ceh-48 ceh-6 cfz-2 chd-3 che-2 cht-1 clec-78 cls-3 cnt-2 coh-1 col-121 col-76 crb-1 cst-1 cwn-1 daf-1 daf-19 daf-3 dct-1 ddr-1 dep-1 dgn-1 dkf-1 dlg-1
dma-1 dpy-10 dpy-14 dpy-17 dpy-22 dpy-23 dpy-27 dsh-1 dyf-19 dys-1 ebax-1 efn-2 efn-4 egl-30 egl-46 egl-5 elks-1 elt-1 elt-6 epg-7 ergi-1 exc-4 exc-7 eya-1 F14B4.1
F47G4.4 fmi-1 fox-1 frm-2 ftt-2 gap-2 gei-4 gldi-4 gldi-7 goa-1 grdn-1 hbl-1 hlb-1 hmp-1 hmr-1 hst-3.2 ina-1 jac-1 jmjd-3.1 kal-1 klc-2 kpc-1 lad-2 ldb-1 let-526
lgl-1 lin-17 lin-59 lin-66 lit-1 lrch-1 mab-20 madd-2 magi-1 mapk-15 marc-4 mbk-2 mec-8 mig-1 mig-10 mig-15 mig-2 mks-3 mls-2 mps-2 myrf-2 nab-1 nhr-25 nsy-1 nsy-4
ntl-2.1 pat-3 pdi-2 pha-2 pha-4 pkn-1 plr-1 plx-2 pop-1 pros-1 ptp-3 ptrn-1 R09E10.5 rabr-1 rgl-1 rhgf-2 ric-3 rrc-1 sax-3 sdn-1 sdpn-1 sem-4 sfrp-1 shn-1 slo-1
sma-9 smp-1 snf-1 snx-27 sor-1 spat-3 spc-1 sqt-3 sup-12 sup-26 sup-37 syd-1 syd-2 syg-1 syg-2 sym-2 tbx-2 ten-1 tlp-1 toca-1 tol-1 tsp-21 ttx-1 twf-2 twk-11
unc-112 unc-115 unc-129 unc-130 unc-3 unc-33 unc-44 unc-5 unc-53 unc-6 unc-70 unc-73 unc-83 unc-84 vab-23 vab-3 vab-9 vav-1 W03F9.4 Y105E8B.9 Y67D8C.9 zag-1 zfh-2 zfp-1 zoo-1
